Organism: Homo sapiens
Source: GTRD 20.06 (part 3 of 6)
Method: at least one ChIP-seq meta-cluster of the factor in the promoter, -1000 to +100 bp from the transcription start site

Bound genes, continued:
ENSG00000251450, ENSG00000251508, ENSG00000251513, ENSG00000251604, ENSG00000251670, ENSG00000252045, ENSG00000252139, ENSG00000252211, ENSG00000252410, ENSG00000252839, ENSG00000253067, ENSG00000253102, ENSG00000253111, ENSG00000253120, ENSG00000253125, ENSG00000253133, ENSG00000253181, ENSG00000253242, ENSG00000253266, ENSG00000253320, ENSG00000253348, ENSG00000253390, ENSG00000253428, ENSG00000253477, ENSG00000253549,
ENSG00000253552, ENSG00000253553, ENSG00000253582, ENSG00000253610, ENSG00000253618, ENSG00000253631, ENSG00000253633, ENSG00000253653, ENSG00000253669, ENSG00000253695, ENSG00000253698, ENSG00000253720, ENSG00000253755, ENSG00000253852, ENSG00000253882, ENSG00000253917, ENSG00000253923, ENSG00000253959, ENSG00000254027, ENSG00000254067, ENSG00000254111, ENSG00000254140, ENSG00000254286, ENSG00000254333, ENSG00000254348,
ENSG00000254483, ENSG00000254553, ENSG00000254635, ENSG00000254638, ENSG00000254670, ENSG00000254678, ENSG00000254692, ENSG00000254732, ENSG00000254762, ENSG00000254779, ENSG00000254791, ENSG00000254799, ENSG00000254829, ENSG00000254854, ENSG00000254860, ENSG00000254879, ENSG00000254884, ENSG00000254893, ENSG00000254909, ENSG00000254929, ENSG00000254973, ENSG00000255045, ENSG00000255050, ENSG00000255073, ENSG00000255093,
ENSG00000255104, ENSG00000255121, ENSG00000255136, ENSG00000255139, ENSG00000255144, ENSG00000255145, ENSG00000255198, ENSG00000255234, ENSG00000255236, ENSG00000255254, ENSG00000255292, ENSG00000255329, ENSG00000255330, ENSG00000255377, ENSG00000255439, ENSG00000255507, ENSG00000255508, ENSG00000255513, ENSG00000255517, ENSG00000255518, ENSG00000255552, ENSG00000255568, ENSG00000255575, ENSG00000255663, ENSG00000255730,
ENSG00000255835, ENSG00000255864, ENSG00000255872, ENSG00000255916, ENSG00000255921, ENSG00000255966, ENSG00000255968, ENSG00000255992, ENSG00000256007, ENSG00000256028, ENSG00000256030, ENSG00000256073, ENSG00000256100, ENSG00000256108, ENSG00000256155, ENSG00000256164, ENSG00000256196, ENSG00000256237, ENSG00000256248, ENSG00000256280, ENSG00000256378, ENSG00000256407, ENSG00000256500, ENSG00000256514, ENSG00000256540,
ENSG00000256566, ENSG00000256591, ENSG00000256594, ENSG00000256632, ENSG00000256646, ENSG00000256717, ENSG00000256725, ENSG00000256825, ENSG00000256827, ENSG00000256861, ENSG00000256902, ENSG00000256925, ENSG00000256950, ENSG00000257052, ENSG00000257060, ENSG00000257065, ENSG00000257087, ENSG00000257126, ENSG00000257129, ENSG00000257135, ENSG00000257137, ENSG00000257221, ENSG00000257252, ENSG00000257289, ENSG00000257303,
ENSG00000257319, ENSG00000257327, ENSG00000257433, ENSG00000257477, ENSG00000257488, ENSG00000257489, ENSG00000257507, ENSG00000257514, ENSG00000257520, ENSG00000257545, ENSG00000257622, ENSG00000257680, ENSG00000257681, ENSG00000257718, ENSG00000257808, ENSG00000257818, ENSG00000257830, ENSG00000257839, ENSG00000257921, ENSG00000257994, ENSG00000258010, ENSG00000258017, ENSG00000258048, ENSG00000258072, ENSG00000258074,
ENSG00000258086, ENSG00000258101, ENSG00000258186, ENSG00000258230, ENSG00000258256, ENSG00000258284, ENSG00000258285, ENSG00000258325, ENSG00000258384, ENSG00000258404, ENSG00000258457, ENSG00000258465, ENSG00000258507, ENSG00000258531, ENSG00000258539, ENSG00000258568, ENSG00000258569, ENSG00000258592, ENSG00000258611, ENSG00000258615, ENSG00000258633, ENSG00000258653, ENSG00000258655, ENSG00000258658, ENSG00000258674,
ENSG00000258677, ENSG00000258691, ENSG00000258704, ENSG00000258728, ENSG00000258741, ENSG00000258748, ENSG00000258754, ENSG00000258777, ENSG00000258790, ENSG00000258793, ENSG00000258881, ENSG00000258955, ENSG00000258957, ENSG00000258959, ENSG00000258982, ENSG00000258983, ENSG00000258999, ENSG00000259053, ENSG00000259060, ENSG00000259066, ENSG00000259088, ENSG00000259115, ENSG00000259132, ENSG00000259164, ENSG00000259171,
ENSG00000259215, ENSG00000259236, ENSG00000259251, ENSG00000259269, ENSG00000259275, ENSG00000259280, ENSG00000259316, ENSG00000259319, ENSG00000259347, ENSG00000259348, ENSG00000259349, ENSG00000259374, ENSG00000259404, ENSG00000259424, ENSG00000259467, ENSG00000259522, ENSG00000259565, ENSG00000259572, ENSG00000259577, ENSG00000259595, ENSG00000259609, ENSG00000259635, ENSG00000259650, ENSG00000259655, ENSG00000259685,
ENSG00000259687, ENSG00000259750, ENSG00000259753, ENSG00000259774, ENSG00000259775, ENSG00000259784, ENSG00000259788, ENSG00000259826, ENSG00000259827, ENSG00000259843, ENSG00000259863, ENSG00000259867, ENSG00000259917, ENSG00000259943, ENSG00000259953, ENSG00000259984, ENSG00000260000, ENSG00000260007, ENSG00000260018, ENSG00000260082, ENSG00000260093, ENSG00000260101, ENSG00000260103, ENSG00000260123, ENSG00000260148,
ENSG00000260156, ENSG00000260157, ENSG00000260170, ENSG00000260173, ENSG00000260186, ENSG00000260213, ENSG00000260219, ENSG00000260274, ENSG00000260282, ENSG00000260328, ENSG00000260338, ENSG00000260342, ENSG00000260352, ENSG00000260403, ENSG00000260404, ENSG00000260430, ENSG00000260443, ENSG00000260475, ENSG00000260493, ENSG00000260519, ENSG00000260526, ENSG00000260565, ENSG00000260572, ENSG00000260584, ENSG00000260641,
ENSG00000260657, ENSG00000260669, ENSG00000260714, ENSG00000260729, ENSG00000260735, ENSG00000260742, ENSG00000260774, ENSG00000260778, ENSG00000260782, ENSG00000260806, ENSG00000260870, ENSG00000260874, ENSG00000260924, ENSG00000260927, ENSG00000260944, ENSG00000260992, ENSG00000261029, ENSG00000261067, ENSG00000261071, ENSG00000261147, ENSG00000261202, ENSG00000261220, ENSG00000261226, ENSG00000261227, ENSG00000261235,
ENSG00000261242, ENSG00000261303, ENSG00000261348, ENSG00000261416, ENSG00000261420, ENSG00000261423, ENSG00000261427, ENSG00000261431, ENSG00000261439, ENSG00000261442, ENSG00000261459, ENSG00000261485, ENSG00000261487, ENSG00000261553, ENSG00000261559, ENSG00000261574, ENSG00000261575, ENSG00000261595, ENSG00000261717, ENSG00000261727, ENSG00000261793, ENSG00000261832, ENSG00000261848, ENSG00000261884, ENSG00000262099,
ENSG00000262304, ENSG00000262322, ENSG00000262481, ENSG00000262492, ENSG00000262539, ENSG00000262587, ENSG00000262651, ENSG00000262660, ENSG00000262692, ENSG00000262703, ENSG00000262870, ENSG00000262879, ENSG00000263017, ENSG00000263020, ENSG00000263045, ENSG00000263063, ENSG00000263146, ENSG00000263212, ENSG00000263293, ENSG00000263300, ENSG00000263307, ENSG00000263345, ENSG00000263585, ENSG00000263620, ENSG00000263627,
ENSG00000263709, ENSG00000263809, ENSG00000263884, ENSG00000263917, ENSG00000263963, ENSG00000264070, ENSG00000264116, ENSG00000264148, ENSG00000264187, ENSG00000264289, ENSG00000264300, ENSG00000264431, ENSG00000264538, ENSG00000264545, ENSG00000264589, ENSG00000264668, ENSG00000264772, ENSG00000264860, ENSG00000264914, ENSG00000264920, ENSG00000264970, ENSG00000265008, ENSG00000265028, ENSG00000265168, ENSG00000265179,
ENSG00000265257, ENSG00000265342, ENSG00000265451, ENSG00000265916, ENSG00000266036, ENSG00000266149, ENSG00000266155, ENSG00000266202, ENSG00000266441, ENSG00000266445, ENSG00000266473, ENSG00000266522, ENSG00000266575, ENSG00000266728, ENSG00000266771, ENSG00000266824, ENSG00000266865, ENSG00000266904, ENSG00000266929, ENSG00000266950, ENSG00000266955, ENSG00000266959, ENSG00000266969, ENSG00000266981, ENSG00000266989,
ENSG00000267001, ENSG00000267002, ENSG00000267014, ENSG00000267022, ENSG00000267047, ENSG00000267059, ENSG00000267120, ENSG00000267121, ENSG00000267125, ENSG00000267140, ENSG00000267144, ENSG00000267147, ENSG00000267148, ENSG00000267157, ENSG00000267179, ENSG00000267188, ENSG00000267199, ENSG00000267228, ENSG00000267239, ENSG00000267265, ENSG00000267278, ENSG00000267280, ENSG00000267282, ENSG00000267287, ENSG00000267299,
ENSG00000267314, ENSG00000267317, ENSG00000267321, ENSG00000267322, ENSG00000267324, ENSG00000267334, ENSG00000267340, ENSG00000267346, ENSG00000267360, ENSG00000267375, ENSG00000267395, ENSG00000267416, ENSG00000267422, ENSG00000267432, ENSG00000267436, ENSG00000267452, ENSG00000267475, ENSG00000267477, ENSG00000267506, ENSG00000267519, ENSG00000267530, ENSG00000267532, ENSG00000267552, ENSG00000267597, ENSG00000267598,
ENSG00000267630, ENSG00000267640, ENSG00000267653, ENSG00000267662, ENSG00000267676, ENSG00000267713, ENSG00000267737, ENSG00000267740, ENSG00000267748, ENSG00000267750, ENSG00000267751, ENSG00000267760, ENSG00000267778, ENSG00000267827, ENSG00000267852, ENSG00000267858, ENSG00000267905, ENSG00000267938, ENSG00000267952, ENSG00000268061, ENSG00000268133, ENSG00000268149, ENSG00000268153, ENSG00000268157, ENSG00000268173,
ENSG00000268186, ENSG00000268222, ENSG00000268230, ENSG00000268279, ENSG00000268336, ENSG00000268364, ENSG00000268473, ENSG00000268510, ENSG00000268575, ENSG00000268643, ENSG00000268744, ENSG00000268790, ENSG00000268797, ENSG00000268858, ENSG00000268870, ENSG00000268889, ENSG00000269038, ENSG00000269054, ENSG00000269139, ENSG00000269181, ENSG00000269188, ENSG00000269303, ENSG00000269307, ENSG00000269388, ENSG00000269403,
ENSG00000269476, ENSG00000269495, ENSG00000269519, ENSG00000269547, ENSG00000269590, ENSG00000269622, ENSG00000269711, ENSG00000269749, ENSG00000269755, ENSG00000269859, ENSG00000269939, ENSG00000269961, ENSG00000269968, ENSG00000270024, ENSG00000270136, ENSG00000270149, ENSG00000270177, ENSG00000270249, ENSG00000270330, ENSG00000270344, ENSG00000270393, ENSG00000270412, ENSG00000270419, ENSG00000270443, ENSG00000270504,
ENSG00000270513, ENSG00000270562, ENSG00000270591, ENSG00000270604, ENSG00000270607, ENSG00000270673, ENSG00000270689, ENSG00000270761, ENSG00000270775, ENSG00000270802, ENSG00000270842, ENSG00000270866, ENSG00000270876, ENSG00000270902, ENSG00000270982, ENSG00000271002, ENSG00000271022, ENSG00000271040, ENSG00000271086, ENSG00000271099, ENSG00000271109, ENSG00000271119, ENSG00000271134, ENSG00000271192, ENSG00000271200,
ENSG00000271216, ENSG00000271220, ENSG00000271335, ENSG00000271361, ENSG00000271380, ENSG00000271414, ENSG00000271474, ENSG00000271482, ENSG00000271538, ENSG00000271576, ENSG00000271616, ENSG00000271707, ENSG00000271714, ENSG00000271741, ENSG00000271784, ENSG00000271849, ENSG00000271853, ENSG00000271855, ENSG00000271857, ENSG00000271880, ENSG00000271888, ENSG00000271918, ENSG00000271938, ENSG00000271949, ENSG00000271991,
ENSG00000272057, ENSG00000272081, ENSG00000272086, ENSG00000272104, ENSG00000272139, ENSG00000272145, ENSG00000272146, ENSG00000272162, ENSG00000272170, ENSG00000272172, ENSG00000272195, ENSG00000272205, ENSG00000272273, ENSG00000272277, ENSG00000272282, ENSG00000272297, ENSG00000272383, ENSG00000272384, ENSG00000272410, ENSG00000272438, ENSG00000272459, ENSG00000272476, ENSG00000272502, ENSG00000272523, ENSG00000272524,
ENSG00000272525, ENSG00000272556, ENSG00000272562, ENSG00000272617, ENSG00000272619, ENSG00000272645, ENSG00000272647, ENSG00000272657, ENSG00000272661, ENSG00000272662, ENSG00000272663, ENSG00000272677, ENSG00000272679, ENSG00000272692, ENSG00000272693, ENSG00000272721, ENSG00000272734, ENSG00000272741, ENSG00000272752, ENSG00000272762, ENSG00000272772, ENSG00000272822, ENSG00000272853, ENSG00000272888, ENSG00000272894,
ENSG00000272896, ENSG00000272916, ENSG00000272921, ENSG00000272931, ENSG00000272933, ENSG00000272969, ENSG00000272980, ENSG00000272994, ENSG00000273004, ENSG00000273025, ENSG00000273046, ENSG00000273047, ENSG00000273062, ENSG00000273106, ENSG00000273129, ENSG00000273137, ENSG00000273154, ENSG00000273155, ENSG00000273167, ENSG00000273179, ENSG00000273189, ENSG00000273217, ENSG00000273249, ENSG00000273259, ENSG00000273269,
ENSG00000273299, ENSG00000273331, ENSG00000273341, ENSG00000273345, ENSG00000273373, ENSG00000273432, ENSG00000273472, ENSG00000273537, ENSG00000273596, ENSG00000273618, ENSG00000273674, ENSG00000273734, ENSG00000273784, ENSG00000273796, ENSG00000273812, ENSG00000273860, ENSG00000273961, ENSG00000274020, ENSG00000274033, ENSG00000274086, ENSG00000274259, ENSG00000274265, ENSG00000274269, ENSG00000274322, ENSG00000274396,
ENSG00000274430, ENSG00000274468, ENSG00000274500, ENSG00000274605, ENSG00000274760, ENSG00000274775, ENSG00000274798, ENSG00000274836, ENSG00000274864, ENSG00000274874, ENSG00000274922, ENSG00000275103, ENSG00000275198, ENSG00000275294, ENSG00000275372, ENSG00000275406, ENSG00000275468, ENSG00000275559, ENSG00000275613, ENSG00000275630, ENSG00000275645, ENSG00000275646, ENSG00000275693, ENSG00000275948, ENSG00000276048,
ENSG00000276087, ENSG00000276089, ENSG00000276116, ENSG00000276141, ENSG00000276189, ENSG00000276496, ENSG00000276528, ENSG00000276538, ENSG00000276609, ENSG00000276670, ENSG00000276771, ENSG00000276784, ENSG00000276805, ENSG00000276958, ENSG00000276991, ENSG00000277013, ENSG00000277072, ENSG00000277108, ENSG00000277324, ENSG00000277427, ENSG00000277444, ENSG00000277460, ENSG00000277511, ENSG00000277524, ENSG00000277602,
ENSG00000277694, ENSG00000277718, ENSG00000277764, ENSG00000277782, ENSG00000277828, ENSG00000277830, ENSG00000277922, ENSG00000277957, ENSG00000277966, ENSG00000277994, ENSG00000278013, ENSG00000278020, ENSG00000278050, ENSG00000278144, ENSG00000278330, ENSG00000278334, ENSG00000278400, ENSG00000278404, ENSG00000278451, ENSG00000278572, ENSG00000278592, ENSG00000278745, ENSG00000278773, ENSG00000278822, ENSG00000278860,
ENSG00000278872, ENSG00000278918, ENSG00000278922, ENSG00000278952, ENSG00000278954, ENSG00000278966, ENSG00000278973, ENSG00000278982, ENSG00000278999, ENSG00000279009, ENSG00000279010, ENSG00000279011, ENSG00000279036, ENSG00000279063, ENSG00000279066, ENSG00000279067, ENSG00000279068, ENSG00000279069, ENSG00000279073, ENSG00000279093, ENSG00000279119, ENSG00000279121, ENSG00000279123, ENSG00000279129, ENSG00000279136,
ENSG00000279140, ENSG00000279152, ENSG00000279161, ENSG00000279174, ENSG00000279181, ENSG00000279203, ENSG00000279212, ENSG00000279227, ENSG00000279243, ENSG00000279244, ENSG00000279250, ENSG00000279255, ENSG00000279257, ENSG00000279259, ENSG00000279267, ENSG00000279273, ENSG00000279283, ENSG00000279329, ENSG00000279334, ENSG00000279336, ENSG00000279340, ENSG00000279353, ENSG00000279362, ENSG00000279369, ENSG00000279393,
ENSG00000279407, ENSG00000279412, ENSG00000279422, ENSG00000279426, ENSG00000279430, ENSG00000279431, ENSG00000279444, ENSG00000279446, ENSG00000279450, ENSG00000279455, ENSG00000279491, ENSG00000279504, ENSG00000279526, ENSG00000279536, ENSG00000279539, ENSG00000279549, ENSG00000279555, ENSG00000279567, ENSG00000279569, ENSG00000279581, ENSG00000279584, ENSG00000279590, ENSG00000279593, ENSG00000279601, ENSG00000279610,
ENSG00000279613, ENSG00000279617, ENSG00000279631, ENSG00000279673, ENSG00000279689, ENSG00000279691, ENSG00000279692, ENSG00000279699, ENSG00000279708, ENSG00000279744, ENSG00000279752, ENSG00000279771, ENSG00000279775, ENSG00000279781, ENSG00000279799, ENSG00000279803, ENSG00000279806, ENSG00000279811, ENSG00000279814, ENSG00000279827, ENSG00000279837, ENSG00000279842, ENSG00000279846, ENSG00000279852, ENSG00000279859,
ENSG00000279865, ENSG00000279879, ENSG00000279886, ENSG00000279901, ENSG00000279910, ENSG00000279925, ENSG00000279930, ENSG00000279939, ENSG00000279965, ENSG00000279977, ENSG00000279988, ENSG00000280003, ENSG00000280035, ENSG00000280040, ENSG00000280053, ENSG00000280122, ENSG00000280129, ENSG00000280132, ENSG00000280138, ENSG00000280147, ENSG00000280155, ENSG00000280161, ENSG00000280177, ENSG00000280186, ENSG00000280187,
ENSG00000280194, ENSG00000280211, ENSG00000280217, ENSG00000280222, ENSG00000280229, ENSG00000280233, ENSG00000280247, ENSG00000280265, ENSG00000280303, ENSG00000280323, ENSG00000280331, ENSG00000280357, ENSG00000280359, ENSG00000280414, ENSG00000280417, ENSG00000280426, ENSG00000280431, ENSG00000280440, ENSG00000280444, ENSG00000280530, ENSG00000280571, ENSG00000280603, ENSG00000280607, ENSG00000280717, ENSG00000280734,
ENSG00000280778, ENSG00000280893, ENSG00000280987, ENSG00000280991, ENSG00000281010, ENSG00000281039, ENSG00000281126, ENSG00000281311, ENSG00000281348, ENSG00000281641, ENSG00000282381, ENSG00000282527, ENSG00000282682, ENSG00000282718, ENSG00000282728, ENSG00000282827, ENSG00000282836, ENSG00000282840, ENSG00000282897, ENSG00000282996, ENSG00000283010, ENSG00000283138, ENSG00000283142, ENSG00000283143, ENSG00000283151,
ENSG00000283155, ENSG00000283189, ENSG00000283196, ENSG00000283208, ENSG00000283220, ENSG00000283224, ENSG00000283233, ENSG00000283234, ENSG00000283251, ENSG00000283299, ENSG00000283321, ENSG00000283332, ENSG00000283411, ENSG00000283422, ENSG00000283515, ENSG00000283528, ENSG00000283563, ENSG00000283580, ENSG00000283590, ENSG00000283619, ENSG00000283625, ENSG00000283635, ENSG00000283663, ENTPD1-AS1, ENTPD2,
ENTPD3-AS1, ENTPD4, ENTPD6, ENTPD7, ENTPD8, ENTR1, ENTREP1, ENTREP2, ENTREP3, ENY2, EOGT, EOLA1, EOLA1-DT, EOLA2, EOLA2-DT, EP300, EP300-AS1, EP400, EP400P1, EPAS1, EPB41, EPB41L1, EPB41L2, EPB41L3, EPB41L4A,
EPB41L4A-DT, EPB41L4B, EPC1, EPC1-AS1, EPC2, EPCAM, EPCIP-AS1, EPDR1, EPG5, EPHA10, EPHA2, EPHA3, EPHA4, EPHA5, EPHA5-AS1, EPHA6, EPHA7, EPHA8, EPHB1, EPHB2, EPHB3, EPHB4, EPHB6, EPHX1, EPHX2,
EPM2A, EPM2A-DT, EPM2AIP1, EPN1, EPN2, EPN3, EPOR, EPPK1, EPS15, EPS15L1, EPS8, EPS8L1, EPS8L2, EPS8L3, ERAL1, ERAP1, ERBB2, ERBB3, ERBB4, ERBIN, ERC1, ERC2, ERCC1, ERCC2, ERCC3,
ERCC4, ERCC5, ERCC6L, ERCC6L2, ERCC6L2-AS1, ERCC8, ERF, ERFE, ERG, ERG28, ERGIC1, ERGIC3, ERH, ERI1, ERI2, ERI3-IT1, ERICH1, ERICH5, ERICH6-AS1, ERICH6B, ERLEC1, ERLIN1, ERLIN2, ERMAP, ERMARD,
ERMP1, ERN1, ERN2, ERO1A, ERO1B, ERP29, ERP44, ERRFI1, ERVFRD-1, ERVK3-1, ESAM, ESCO1, ESCO2, ESD, ESF1, ESPL1, ESPN, ESR1, ESR2, ESRP2, ESRRA, ESRRB, ESS2, ESYT1, ESYT2,
ETAA1, ETF1, ETFB, ETFDH, ETFRF1, ETHE1, ETNK1, ETNK1-DT, ETNK2, ETNPPL, ETS1, ETS2, ETV1, ETV2, ETV3, ETV4, ETV5, ETV6, EVA1A, EVA1B, EVA1C, EVC, EVC2, EVI5, EVI5L,
EVL, EVPL, EVPLL, EWSAT1, EWSR1, EXD1, EXD2, EXD3, EXO1, EXO5, EXOC2, EXOC3, EXOC3L2, EXOC3L4, EXOC4, EXOC5, EXOC6, EXOC6B, EXOC7, EXOC8, EXOG, EXOSC1, EXOSC3, EXOSC4, EXOSC5,
EXOSC6, EXOSC7, EXOSC8, EXOSC9, EXPH5, EXT1, EXT2, EXTL2, EXTL3, EXTL3-AS1, EYA1, EYA2, EYA3, EYA4, EZH1, EZH2, EZR, F11R, F12, F2R, F2RL1, F2RL3, F3, F5, F8,
FA2H, FAABTP, FAAH, FAAP100, FAAP20, FAAP24, FABP3, FABP5, FABP5P3, FABP5P5, FADS1, FADS2, FADS3, FAF1, FAF2, FAHD1, FAIM, FAIM2, FALEC, FAM107B, FAM110A, FAM110B, FAM111A, FAM111A-DT, FAM111B,
FAM114A2, FAM117A, FAM117B, FAM120A, FAM120AOS, FAM120B, FAM120C, FAM124A, FAM131A, FAM131B, FAM131B-AS2, FAM131C, FAM133A, FAM133B, FAM133GP, FAM135A, FAM135A-AS1, FAM13A, FAM13B, FAM13C, FAM149A, FAM149B1, FAM151B, FAM151B-DT, FAM161A,
FAM161B, FAM162A, FAM167A, FAM168A, FAM168B, FAM169A, FAM169BP, FAM171A1, FAM171A2, FAM171B, FAM174A, FAM174A-DT, FAM174B, FAM174C, FAM178B, FAM181A, FAM181A-AS1, FAM181B, FAM184A, FAM184B, FAM185A, FAM186A, FAM187A, FAM187B, FAM193A,
FAM193B, FAM199X, FAM204A, FAM20A, FAM20C, FAM216A, FAM217B, FAM219A, FAM219B, FAM21EP, FAM220A, FAM221A, FAM221B, FAM222A, FAM222B, FAM228B, FAM234A, FAM234B, FAM237B, FAM241B, FAM24B, FAM32A, FAM3A, FAM3C, FAM43B,
FAM47E, FAM47E-STBD1, FAM50A, FAM50B, FAM53A, FAM53B, FAM76A, FAM76B, FAM78A, FAM78B, FAM81A, FAM86B1, FAM86B2-DT, FAM86B3P, FAM86C1P, FAM86C2P, FAM86DP, FAM86EP, FAM86FP, FAM86GP, FAM86HP, FAM86JP, FAM86KP, FAM89A, FAM89B,
FAM8A1, FAM91A1, FAN1, FANCA, FANCB, FANCD2OS, FANCE, FANCG, FANCI, FANCL, FANK1, FAR1, FAR2, FARP1, FARP2, FARS2, FARSA-AS1, FARSB, FAS, FASLG, FASN, FASTK, FASTKD1, FASTKD2, FASTKD3,
FASTKD4, FASTKD5, FAT1, FAT2, FAU, FAXC, FAXDC2, FBF1, FBH1, FBL, FBLL1, FBLN1, FBLN5, FBN1, FBN1-DT, FBN2, FBN3, FBRS, FBRSL1, FBXL12, FBXL13, FBXL14, FBXL15, FBXL16, FBXL17,
FBXL18, FBXL19, FBXL19-AS1, FBXL2, FBXL20, FBXL3, FBXL5, FBXL6, FBXL7, FBXL8, FBXL9P, FBXO10, FBXO11, FBXO15, FBXO16, FBXO17, FBXO2, FBXO21, FBXO22, FBXO24, FBXO25, FBXO27, FBXO28, FBXO3, FBXO30,
FBXO31, FBXO32, FBXO33, FBXO34, FBXO34-AS1, FBXO36, FBXO38, FBXO39, FBXO4, FBXO41, FBXO42, FBXO44, FBXO45, FBXO46, FBXO48, FBXO5, FBXO6, FBXO7, FBXO9, FBXW11, FBXW2, FBXW4P1, FBXW5, FBXW7, FBXW8,
FBXW9, FCGR2A, FCGRT, FCHO1, FCHO2, FCHSD1, FCHSD2, FCMR, FCRLA, FCRLB, FCSK, FDFT1, FDPS, FDX1, FDX2, FECH, FEM1B, FEM1C, FEN1, FENDRR, FER, FER1L4, FERMT1, FERMT2, FERRY3,
FES, FEZF1, FEZF1-AS1, FEZF2, FGD1, FGD3, FGD5-AS1, FGD6, FGF1, FGF10, FGF11, FGF12, FGF12-AS2, FGF13, FGF13-AS1, FGF14, FGF18, FGF19, FGF2, FGF22, FGF5, FGF8, FGF9, FGFBP3, FGFR1,
FGFR1OP2, FGFR2, FGFR3, FGFR4, FGFRL1, FGGY, FGR, FH, FHAD1, FHDC1, FHIP1A, FHIP1A-DT, FHIP1B, FHIP2A, FHIP2B, FHIT, FHL1, FHL1P1, FHL2, FHL3, FHOD1, FHOD3, FIBCD1, FIBP, FICD,
FIG4, FIGN, FIGNL1, FIGNL2-DT, FILIP1L, FIP1L1, FIRRE, FIRRM, FIS1, FITM2, FIZ1, FJX1, FKBP10, FKBP15, FKBP1A, FKBP1B, FKBP2, FKBP3, FKBP4, FKBP5, FKBP7, FKBP8, FKBPL, FKRP, FKTN,
FKTN-AS1, FLAD1, FLCN, FLI1, FLII, FLJ13224, FLJ16779, FLJ30679, FLJ33534, FLJ38576, FLNA, FLNC-AS1, FLOT1, FLOT2, FLRT2, FLRT2-AS1, FLRT3, FLT1, FLT3, FLT3LG, FLT4, FLVCR1, FLVCR1-DT, FLVCR2, FLYWCH1,
FLYWCH2, FMC1, FMC1-LUC7L2, FMN1, FMN2, FMNL1, FMNL1-AS1, FMNL2, FMNL3, FMO5, FMR1, FMR1-AS1, FN1, FN3KRP, FNBP1, FNBP1L, FNBP4, FNDC1, FNDC1-AS1, FNDC11, FNDC3A, FNDC3B, FNDC4, FNDC5, FNDC7,
FNIP1, FNIP2, FNTA, FNTB, FO704657.1, FOCAD, FOCAD-AS1, FOLR1, FOLR3, FOS, FOSB, FOSL1, FOSL2, FOXA1, FOXA2, FOXA3, FOXB1, FOXC1, FOXC2, FOXD1, FOXD2, FOXD3, FOXD3-AS1, FOXE3, FOXF1,
FOXG1, FOXI3, FOXJ1, FOXJ2, FOXJ3, FOXK1, FOXK2, FOXL1, FOXM1, FOXN1, FOXN2, FOXN3, FOXN3-AS1, FOXN4, FOXO1, FOXO1B, FOXO3, FOXP1, FOXP2, FOXP4, FOXP4-AS1, FOXQ1, FOXRED1, FOXRED2, FOXS1,
FP565171.1, FPGS, FPGT, FPGT-TNNI3K, FRA10AC1, FRAS1, FRAT1, FRAT2, FREM1, FREM2, FRG1, FRG1-DT, FRG1BP, FRG1HP, FRMD1, FRMD3, FRMD3-AS1, FRMD4A, FRMD4B, FRMD5, FRMD6, FRMD6-AS1, FRMD8, FRMPD1, FRRS1,
FRS2, FRS3, FRY, FRYL, FRZB, FSAF1, FSBP, FSCN1, FSD1L, FST, FSTL1, FSTL3, FSTL4, FSTL5, FTCD, FTH1, FTO, FTSJ1, FTSJ3, FTX, FUBP3, FUCA1, FUNDC1, FUNDC2, FUOM,
FURIN, FUS, FUT8, FUZ, FXN, FXR2, FXYD1, FXYD3, FXYD4, FXYD5, FXYD6, FXYD6-FXYD2, FXYD7, FYCO1, FYN, FYRD1, FYTTD1, FZD1, FZD2, FZD4, FZD4-DT, FZD5, FZD7, FZD8, FZD9,
FZR1, G0S2, G2E3, G3BP1, G3BP2, G6PC3, G6PD, GAA, GAB1, GAB4, GABARAP, GABARAPL1, GABBR1, GABBR2, GABPA, GABPB1, GABPB2, GABRA2, GABRA4, GABRB1, GABRB2, GABRB3, GABRE, GABRP, GABRQ,
GABRR1, GAD1, GAD2, GADD45A, GADD45B, GADD45G, GAK, GAL, GAL3ST1, GALE, GALK1, GALK2, GALNS, GALNT1, GALNT10, GALNT11, GALNT12, GALNT13, GALNT14, GALNT16, GALNT18, GALNT2, GALNT3, GALNT4, GALNT6,
GALNT7-DT, GALNT8, GALNT9, GALNTL5, GALR1, GALR3, GALT, GAN, GANC, GAPDH, GAPDHP54, GAPVD1, GAR1, GAR1-DT, GAREM1, GAREM2, GARIN5A, GARNL3, GARRE1, GART, GAS1, GAS1RR, GAS2, GAS2L1, GAS2L3,
GAS5, GAS6, GAS6-DT, GAS7, GASK1A, GATA1, GATA2, GATA3, GATA3-AS1, GATA4, GATA6, GATA6-AS1, GATAD2A, GATAD2B, GATB, GATC, GATD1, GATD3, GATM, GBA1, GBA1LP, GBA2, GBGT1, GBX1, GBX2,
GBX2-AS1, GCA, GCAT, GCC1, GCC2, GCC2-AS1, GCDH, GCFC2, GCGR, GCH1, GCHFR, GCK, GCLC, GCLM, GCM2, GCN1, GCNA, GCNT1, GCNT2, GCNT4, GCOM1, GCSH, GCSHP2, GCSIR, GDAP1,
GDAP1L1, GDAP2, GDE1, GDF1, GDF10, GDF11, GDF15, GDF5, GDF6, GDF9, GDI1, GDI2, GDNF, GDPD1, GDPD2, GDPD5, GDPGP1, GEM, GEMIN4, GEMIN5, GEMIN6, GEMIN7, GEMIN8, GEN1, GET1,
GET3, GET4, GFAP, GFER, GFI1, GFI1B, GFM1, GFM2, GFOD1, GFOD2, GFOD3P, GFPT1, GFPT2, GFRA1, GFRA2, GFUS, GFY, GGA1, GGA3, GGACT, GGCT, GGCTP1, GGCX, GGH, GGN,
GGNBP2, GGPS1, GGT1, GGT5, GGT6, GGT7, GGTA1, GH2, GHDC, GHITM, GHR, GID4, GID8, GIGYF1, GIGYF2, GIN1, GINS1, GINS2, GINS3, GINS4, GIPC1, GIPR, GIT1, GIT2, GJA3,
GJA4, GJA5, GJB2, GJB3, GJB4, GJC1, GJC2, GJC3, GJD2, GK, GK5, GKAP1, GLA, GLB1, GLB1L, GLCCI1, GLCE, GLDC, GLDN, GLE1, GLG1, GLI1, GLI2, GLI3, GLI4,
GLIPR1, GLIPR1L1, GLIPR1L2, GLIPR2, GLIS1, GLIS2, GLIS3, GLMP, GLO1, GLRA3, GLRB, GLRX, GLRX2, GLRX3, GLRX5, GLS, GLS2, GLT8D1, GLT8D2, GLTC1, GLTP, GLUD1, GLUD1P2, GLUD1P3, GLUL,
GLYATL1, GLYCTK, GLYR1, GM2A, GMCL1, GMDS-DT, GMEB1, GMEB2, GMFB, GMFG, GMIP, GMNC, GMNN, GMPPA, GMPPB, GMPR, GMPR2, GMPS, GNA11, GNA12, GNA13, GNA14, GNA14-AS1, GNA15-DT, GNAI1,
GNAI2, GNAI3, GNAL, GNAO1, GNAO1-DT, GNAQ, GNAS, GNAS-AS1, GNB1, GNB1-DT, GNB1L, GNB2, GNB5, GNE, GNG10, GNG11, GNG12, GNG12-AS1, GNG3, GNG4, GNG5, GNG7, GNG8, GNGT1, GNGT2,
GNL1, GNL2, GNL3, GNL3L, GNPAT, GNPDA1, GNPDA2, GNPNAT1, GNPTG, GNRHR2, GNS, GOLGA3, GOLGA4, GOLGA6L9, GOLGA7, GOLGA7B, GOLGA7B-DT, GOLGA8B, GOLGB1, GOLIM4, GOLM1, GOLM2, GOLPH3, GOLPH3L, GOLT1A,
GOLT1B, GON4L, GON7, GOPC, GORAB, GORAB-AS1, GORASP1, GORASP2, GOT1, GOT1-DT, GOT2, GP1BB, GPA33, GPAA1, GPALPP1, GPAM, GPANK1, GPAT2P2, GPAT3, GPAT4, GPATCH1, GPATCH11, GPATCH2L, GPATCH3, GPATCH8,
GPBP1L1, GPC1, GPC1-AS1, GPC2, GPC4, GPC5, GPCPD1, GPD1, GPD1L, GPD2, GPER1, GPHA2, GPHN, GPHRB, GPI, GPIHBP1, GPKOW, GPLD1, GPM6A, GPM6B, GPN1, GPN3, GPNMB, GPR107, GPR108,
GPR12, GPR132, GPR137, GPR137B, GPR137C, GPR146, GPR148, GPR153, GPR155, GPR157, GPR158, GPR158-AS1, GPR160, GPR161, GPR162, GPR173, GPR176, GPR176-DT, GPR180, GPR19, GPR199P, GPR20, GPR27, GPR3, GPR35,
GPR37, GPR39, GPR50-AS1, GPR55, GPR63, GPR68, GPR78, GPR83, GPR85, GPRACR, GPRASP1, GPRASP2, GPRC5A, GPRC5B, GPRC5C, GPRIN1, GPRIN2, GPRIN3, GPS1, GPS2, GPSM1, GPSM2, GPSM3, GPT, GPT2,
GPX1, GPX3, GPX4, GPX5, GRAMD1A, GRAMD1B, GRAMD1C, GRAMD2A, GRAMD2B, GRAMD4, GRB10, GRB14, GRB2, GRB7, GREB1L, GREB1L-DT, GREP1, GRHL1, GRHL3, GRHPR, GRIA1, GRIA2, GRIA3, GRID1, GRIK3,
GRIK4, GRIK5, GRIN1, GRIN2A, GRIN2B, GRIN2D, GRIN3A, GRIN3B, GRINA, GRIP2, GRK3, GRK3-AS1, GRK5, GRK6, GRM1, GRM2, GRM4, GRM5, GRM7, GRM8, GRN, GRP, GRPEL1, GRPEL2, GRSF1,
GRTP1, GS1-24F4.2, GSAP, GSC, GSDMA, GSDME, GSE1, GSEC, GSG1L, GSK3A, GSK3B, GSK3B-DT, GSKIP, GSN, GSPT1, GSPT2, GSR, GSS, GSTA1, GSTA2, GSTA5, GSTCD, GSTK1, GSTM2, GSTM3,
GSTO1, GSTP1, GSTZ1, GTF2A1-AS1, GTF2B, GTF2E1, GTF2E2, GTF2F1, GTF2F2, GTF2H2C, GTF2H3, GTF2H4, GTF2H5, GTF2I, GTF2IP12, GTF2IP4, GTF2IRD1, GTF2IRD2B, GTF3A, GTF3C1, GTF3C2, GTF3C2-AS2, GTF3C4, GTF3C5, GTF3C6,
GTPBP1, GTPBP2, GTPBP3, GTPBP6, GTPBP8, GTSE1, GTSE1-DT, GUCA1A, GUCD1, GUCY1A1, GUCY1A2, GUCY1B1, GUF1, GUK1, GULP1, GUSB, GUSBP11, GUSBP2, GVQW3, GXYLT1, GXYLT2, GYG1, GYS1, GZF1, GZMB,
GZMM, H1-2, H1-9P, H2AC11, H2AC12, H2AC15, H2AC21, H2AC25, H2AC4, H2AC8, H2AZ1, H2BC11, H2BC12, H2BC26, H2BC5, H2BC6, H2BC8, H2BP7, H3-3A, H3-3B, H3C4, H4C1, H4C16, H4C3, H4C8,
H6PD, HAAO, HABP4, HACD2, HACD3, HACE1, HACL1, HACL2, HADH, HADHA, HADHB, HAGH, HAGHL, HAGLR, HAMP, HAND1, HAP1, HAPLN1, HAPLN2, HAPLN3, HAPSTR1, HAPSTR2, HAR1B, HARBI1, HARS1,
HARS2, HAS1, HAS2, HAS2-AS1, HAS3, HAT1, HAUS1, HAUS2, HAUS3, HAUS4, HAUS5, HAUS5-DT, HAUS7, HAUS8, HAVCR2, HAX1, HBA2, HBEGF, HBP1, HBS1L, HCCS, HCCS-DT, HCFC1, HCFC1-AS1, HCFC1R1,
HCFC2, HCG15, HCG18, HCG25, HCG27, HCG9, HCN2, HCN3, HCN4, HCP5, HCRTR1, HCST, HDAC10, HDAC11, HDAC11-AS1, HDAC2, HDAC3, HDAC4, HDAC4-AS1, HDAC5, HDAC6, HDAC7, HDAC9, HDDC2, HDGF

Factor: EGR2 (early growth response 2)
